BEGAIN (Homo sapiens): relations recorded in curated interaction databases

BEGAIN interacts with ABLIM1 (IntAct/BioGRID/HPRD) [PMID 16189514]; APP (BioGRID) [PMID 21832049]; AQP1 (IntAct/BioGRID) [PMID 32296183]; ATP6AP2 (IntAct/BioGRID) [PMID 26496610]; ATPAF2 (IntAct/BioGRID) [PMID 25910212, 32296183]; BAHD1 (IntAct/BioGRID/HPRD) [PMID 16189514]; BMP7 (IntAct/BioGRID) [PMID 32296183]; CATSPER1 (IntAct/BioGRID/HPRD) [PMID 16189514]; CDC23 (IntAct/BioGRID) [PMID 32296183]; CEP170 (IntAct/BioGRID) [PMID 26186194, 28514442]; CEP170P1 (IntAct/BioGRID) [PMID 20360068, 26496610, 33961781]; DDX6 (IntAct/BioGRID) [PMID 32296183]; DEF6 (IntAct/BioGRID) [PMID 16189514]; DLG1 (HPRD) [PMID 9756850]; DLG4 (IntAct/BioGRID/HPRD) [PMID 9756850, 21653829]; DLGAP1 (HPRD) [PMID 9756850]; DTNB (IntAct/BioGRID/HPRD) [PMID 16189514, 32296183]; ENKD1 (IntAct/BioGRID/HPRD) [PMID 16189514, 32296183]; FAM107A (IntAct/BioGRID/HPRD) [PMID 16189514]; FAM161A (IntAct/BioGRID) [PMID 32296183]; FAM90A1 (IntAct/BioGRID) [PMID 32296183]; GEM (IntAct/BioGRID) [PMID 32296183]; GFI1B (IntAct/BioGRID/HPRD) [PMID 16713569]; GFOD2 (IntAct) [PMID 25416956]; GMCL1 (IntAct/BioGRID) [PMID 32296183].
BEGAIN interacts with GUCD1 (IntAct/BioGRID) [PMID 32296183]; HDAC4 (IntAct/BioGRID) [PMID 32296183]; HGS (IntAct/BioGRID/HPRD) [PMID 16189514]; HID1 (IntAct/BioGRID/HPRD) [PMID 16189514]; HNRNPH1 (BioGRID) [PMID 26760575]; KIAA0408 (IntAct/BioGRID/HPRD) [PMID 16189514]; KIFC3 (IntAct/BioGRID) [PMID 32296183]; KXD1 (BioGRID) [PMID 33961781]; LENG1 (IntAct/BioGRID) [PMID 32296183]; MAB21L3 (IntAct/BioGRID) [PMID 32296183]; OPTN (IntAct) [PMID 32814053]; PRKCZ (BioGRID) [PMID 33961781]; PRPF18 (IntAct/BioGRID) [PMID 32296183]; PRR35 (IntAct/BioGRID) [PMID 32296183]; QSOX1 (IntAct/BioGRID) [PMID 21988832]; RASAL3 (IntAct/BioGRID) [PMID 32296183]; RBL1 (IntAct/BioGRID/HPRD) [PMID 16189514]; RIBC2 (IntAct/BioGRID/HPRD) [PMID 16189514]; SAXO1 (IntAct/BioGRID) [PMID 32296183]; SKA1 (IntAct/BioGRID) [PMID 26496610]; TCHP (IntAct) [PMID 32296183]; TRAF4 (IntAct/BioGRID) [PMID 32296183]; TRIM27 (IntAct/BioGRID/HPRD) [PMID 16189514]; USP19 (HPRD) [PMID 16189514]; USP2 (IntAct/BioGRID/HPRD) [PMID 16189514].
BEGAIN interacts with XPO1 (BioGRID) [PMID 26673895]; ZFP64 (IntAct/BioGRID/HPRD) [PMID 16189514]; ZNF250 (IntAct/BioGRID/HPRD) [PMID 16189514]; ZNF319 (IntAct/BioGRID) [PMID 32296183]; ZNF417 (IntAct/BioGRID/HPRD) [PMID 16189514, 32296183]; ZNF572 (IntAct/BioGRID) [PMID 32296183]; ZNF587 (IntAct/BioGRID) [PMID 32296183]; ZNF648 (IntAct/BioGRID) [PMID 32296183]; ZNF774 (IntAct/BioGRID) [PMID 25416956, 32296183]; ZNF835 (IntAct/BioGRID) [PMID 32296183]; ZNF837 (IntAct) [PMID 32296183].